Organism: Homo sapiens
Source: Enrichr library Rummagene kinases
Set type: gene sets mined from supplementary tables of open-access papers
Resource: https://rummagene.com/

Genes (46):
TWIST1, TRAT1, CXCL2, TPSAB1, TLR3, PF4V1, VCAM1, TLR8, UBB, TNFRSF18, FCGR3A, TIGIT, CXCL1, TNFRSF9, TLR7, PRR5, HLA-DRB3, OAZ1, ZEB1, HLA-DQA1, TNFRSF1B, TNFRSF1A, TNFSF4, TNFSF9, TPSB2,
TLR9, VTCN1, HLA-DRB1, TNF, TBC1D10B, VEGFA, STK11IP, TNFRSF17, TNFSF10, HLA-DQA2, CXCL3, TNFRSF14, TNFRSF4, FCGR3B, ZAP70, TNFSF13B, GZMM, HLA-DRB5, TNFSF18, HLA-DRB4, PF4

Gene set: PMC9772302-41419 2022 5510 MOESM2 ESM.xlsx-Sheet1-TIE1 TIE1
Study: PMC9772302
